# AGAUUCU

Organism: Gallus gallus
Source: miEAA, miRBase Seed family mature

microRNAs (1):
gga-miR-1667-5p
